# positive regulation of transferrin receptor binding

Organism: Homo sapiens
Source: miEAA, miRPathDB GO Biological process mature

microRNAs (1):
- hsa-miR-5694
